Organism: Danio rerio
Source: ZFIN single-gene phenotypes, by affected structure or process
Aspect: zebrafish anatomy

Genes whose perturbation gives this phenotype (10):
- galr1a (galanin receptor 1a): (immature) galr1a<t1npm/t1npm> ZDB-PUB-200108-6
- kita (KIT proto-oncogene, receptor tyrosine kinase a): (melanocyte decreased amount) kita<b5/b5> ZDB-PUB-090324-10; (melanocyte decreased amount) kita<b5/+>; kita<w34b/+> ZDB-PUB-090324-10; (melanocyte decreased amount) kita<w34b/w34b> (AB) ZDB-PUB-090324-10
- mc1r (melanocortin 1 receptor): (melanocyte decreased amount) mc1r<iim17/iim17> (TU) ZDB-PUB-190701-16; (melanocyte decreased amount) mc1r<iim19/iim19> (TU) ZDB-PUB-190701-16; (melanocyte decreased amount) mc1r<iim18/iim18> (TU) ZDB-PUB-190701-16
- oca2 (oculocutaneous albinism II): (iridophore increased amount) oca2<w77/w77> ZDB-PUB-140210-22
- prdm1a (PR domain containing 1a, with ZNF domain): (has fewer parts of type melanocyte) prdm1a<tp39/tp39> ZDB-PUB-970210-32
- puz: (has fewer parts of type melanocyte) puz<tp49c/tp49c> ZDB-PUB-970210-32
- szl (sizzled): (duplicated) szl<tz209/tz209> ZDB-PUB-970210-32; (duplicated) szl<tm305/tm305> ZDB-PUB-970210-32
- tfec (transcription factor EC): (iridophore absent) tfec<ba6/ba6> ZDB-PUB-210114-18; (iridophore absent) tfec<vc60/vc60> ZDB-PUB-210114-18
- tyr (tyrosinase): (iridophore increased amount) tyr<tk20/tk20> ZDB-PUB-140210-22
- uns: (decreased width) uns<tm142/tm142> ZDB-PUB-970210-32; (ventral region patchy) uns<tm142/tm142> ZDB-PUB-970210-32; (decreased width) uns<tp212/tp212> ZDB-PUB-970210-32; 3 more

Phenotype: ventral larval melanophore stripe
A larval melanophore stripe that forms a band, of pigmentation extending from the bases of the eyes on each side of the midline to the top of the tail, that underlies the myotomes bilaterally, still is dorsal to the yolk.
Identifier: ZFA:0005222
Parent terms: is a larval melanophore stripe
